Set: acetylcholine receptor activity (GO:0015464)
Species: Caenorhabditis elegans
Database: WormEnrichr library GO Molecular Function AutoRIF Predicted zscore
Set type: genes predicted for the term from their co-expression with genes already linked to it

Genes (200):
aat-5, abts-3, acy-1, acy-2, aex-3, amt-3, apt-9, arcp-1, avr-14, bug-1, C03H5.6, C26D10.6, C29H12.6, cab-1, cah-2, cah-6, cal-4, camt-1, ccb-1, cdka-1, cest-19, cha-1, che-12, cho-1, ckr-2,
clh-2, clip-1, cmk-1, cpna-5, daf-37, daf-5, dgk-1, dgk-3, dgk-5, DH11.5, dmsr-1, dmsr-8, dop-1, dop-2, dop-5, dyc-1, dyn-1, eat-4, egl-19, egl-2, egl-21, egl-8, exp-2, F10E7.9, F19C6.3,
F21D12.3, F28E10.1, F32B5.7, F54E4.3, F54G2.1, flp-1, flp-9, fmil-1, frm-3, frm-8, frpr-9, gar-1, gar-2, gbb-1, gbb-2, glb-24, glb-25, glc-3, glr-5, gpa-7, gpcp-1, H01G02.3, H10E21.5, H11E01.3, hif-1,
ida-1, ilcr-1, inx-1, jip-1, jnk-1, jph-1, K02F2.5, K05F1.6, kcc-2, kcnl-1, kin-1, kin-2, kin-29, klp-4, kvs-3, lad-2, lec-3, lev-10, lgc-39, lgc-46, lgc-56, lgc-58, lge-1, lim-9, lin-14,
madd-4, marc-5, mec-1, mfsd-6, mgl-3, mpz-1, nca-2, ncx-4, nep-11, nep-21, nep-26, nhr-1, nlp-14, nlp-8, npr-16, npr-2, npr-3, npr-7, nrsn-1, nrx-1, nssp-70, olrn-1, pde-1, pde-4, pdf-1,
pdfr-1, pghm-1, pitp-1, plc-1, pll-1, prhg-1, ptl-1, ptp-3, qui-1, rab-3, rbf-1, rga-6, rgs-6, rhgf-1, rimb-1, rpy-1, sad-1, sbt-1, seb-3, shk-1, shl-1, sipa-1, slo-1, slo-2, snt-1,
snt-4, sol-1, srsy-2, sue-1, sul-2, syd-1, T12A7.2, T13H5.1, T28D6.4, T28D6.5, tag-180, tax-6, tbc-16, tbc-8, tmc-1, tom-1, tpa-1, trk-1, trp-2, twk-17, twk-2, twk-43, tyra-3, ubc-17, unc-1,
unc-10, unc-103, unc-104, unc-13, unc-14, unc-17, unc-18, unc-2, unc-25, unc-36, unc-41, unc-43, unc-58, unc-7, unc-73, unc-77, unc-79, unc-80, unc-9, VM106R.1, W05H12.1, Y54G2A.26, Y73F8A.5, ZC581.9, ZK265.7
